Organism: Homo sapiens
Source: ChEA3 tissue library, brain
Content: genes co-expressed with the factor in samples of this tissue

Co-expressed genes (300):
RP11-19P22.6, RP11-388K12.3, HTN1, RDH16, ZC3H11D, GALR1, RP11-515E23.1, ALPK1, KIR3DX1, ASB3, GADL1, AKR1B15, SACK1F, ZKSCAN3, RP11-153M7.3, F2RL3, AL023806.1, CFAP69, WDPCP, THRAP3, CTD-2554C21.2, FMO5, CNOT2, CYSLTR1, ACOT11,
NXNL2, PARP15, ADH4, ANKRD20A19P, DPYSL2, ARID2, RP11-455G16.1, KLRD1, SPATA6L, TIGD1, RP13-395E19.2, MRPL9P1, LECT2, ADIPOR1P1, ZNF471, TEX35, NLRP13, DUOX2, SLC22A25, TPH2, MTPAP, ZNF286A, FYB2, ASTN2, LDHAL6CP,
RP11-484L7.2, SLFN12L, RASEF, BCLAF1, TECRL, POTEC, PCED1CP, AC008072.1, DELEC1, TOB1, MCTP2, RP1-76C18.1, PCDHA4, SKINT1L, SLC30A2, TP53BP1, TRAPPC3L, ARHGAP15, POGZ, ANKRD10, MCOLN3, KYNU, TMEM182, EYS, SOX11,
PRSS38, HELB, CTB-31N19.2, EIF4E, KMT2C, REXO1L1P, AP002962.1, KCNE4, TBC1D32, VNN3P, ACSM2A, TMEM212, C4BPB, LSM12, OPRM1, SBNO1, IFNA17, KLF8, TRA2A, CACUL1, SHISA9, OPHN1, MYOM3, UGT2A1, CCDC122,
ABCC9, ORC4, MED6P1, CD27, TCAF2, FABP5P4, EPPIN, RP11-307A17.2, RSPRY1, LINC02898, RP11-568K15.1, TNRC6B, CHRNA2, RP5-1000K24.2, TMEM236, TCF23, ABCA6, OR5BS1, PUS7L, GCSAML, ATP10B, CCL28, BAZ2B, CRACR2A, RAB3D,
ODR4, HTN3, C1orf56, TNFRSF9, ZNF638, EFCAB3, MORC4, RP11-453N18.1, INSL6, FCAR, ANKLE1, RPAP2, RP11-749H20.3, IGFL4, FBXO48, TTC6, ERVW-1, MYLK3, ACSM2B, RP11-572P18.1, CLN5, KCNMB1, BCRP1, MRPL42, OLA1P3,
GSG1, ZNF519, THUMPD1, HTRA4, TMEM154, IYD, FAM241A, FSIP2, RP11-149F8.4, FRK, XAF1, CTCFL, ARL17B, RBM28, RO60, CSNK1A1, FBXO15, HSD17B2, SFT2D2, RP11-356K22.1, ATF6, CHD9, MTF2, ODF2L, COLEC11,
RP11-124L9.2, ZNF562, MCOLN2, CCDC125, IKZF3, ZNF292, RPL23AP31, TOGARAM2, RP5-1063M23.3, MAP1B, RP11-536C10.3, SUCLG2P4, NOS1, CPN2, PPIP5K2, TMC2, AL365202.1, STRN3, LRRC2, CSPG4P12, C6orf62, THAP12P9, AGO3, RANBP17, SHISAL2A,
CATSPERB, STRC, MMS22L, RP4-635E18.9, CYB5R5, SULT1C5P, EFHC1, SDCCAG8, RP11-9J18.1, CFLAR, SULT1B1, ARID1B, XX-CR54.1, ZNF774, LCLAT1, KANSL1L, KIAA2012, CA5B, RP11-286N22.8, SEC14L6, SNRPGP10, MTX3, ACTL10, ZNF570, LRIG2,
RP11-386I23.1, PHC3, MIER1, DDX5, POU5F2, PDE6A, AMD1P4, CLEC4E, FCRL5, PTBP2, MIPOL1, CAPS2, HLTF, ZNF417, ZNF621, AKAP13, PPP6R3, PHIP, ASB4, MDM4, CECR7, TPTEP1, AC009060.1, RPL21P28, FAM228B,
GABPB2, NIBAN3, PRR4, ASCC1, HCAR1, DYNAP, ANKRD20A5P, RP11-96L14.8, NBEAL1, CTC-281F24.3, SAR1A, RBM5, ALG10B, NCKAP1L, TAC4, B4GALNT2, INTU, CASP14, ZNF835, PATE4, RP11-526A4.1, ZNF785, GGNBP1, PCMTD1, SLC6A20,
RSPH3, PYY, BLOC1S6, ZSCAN30, OR10A2, ANKRD36BP2, REDIC1, RP4-673D20.3, SPTLC3, PLA2G2D, DNAH7, EFCAB6, NSD3, SLC5A1, ZBTB8B, NFIA, DMTF1, UBA6, RFFL, NCMAP, CFAP107, PPP1CB, ZNF233, PRRG4, APOL4

Transcription factor: ZNF549 (zinc finger protein 549)
